# telomerase RNA stabilization

Organism: Bos taurus
Source: Gene Ontology annotations
Aspect: biological process
Evidence codes: IEA electronic annotation

Prevention of degradation of telomerase RNA (TERC) molecules.

Genes annotated directly (1):
- DHX36 (DEAH-box helicase 36): involved in, IEA

Identifier: GO:0090669
Synonyms: TERC stabilization
Parent terms: is a RNA stabilization
